hypertrophic cardiomyopathy 15
Drosophila melanogaster, Alliance of Genome Resources disease annotations

A familial hypertrophic cardiomyopathy that has material basis in heterozygous mutation in the vinculin gene (VCL) on chromosome 10q22.

Identifier: DOID:0110321
Synonyms: cardiomyopathy familial hypertrophic 15; CMH15
Parent terms: is a familial hypertrophic cardiomyopathy
Evidence codes: IEA electronic annotation

Associated genes (1):
- Vinc (Vinculin): implicated via orthology, IEA based on VCL (Hsa)
